Organism: Caenorhabditis elegans
Source: Gene Ontology annotations
Aspect: biological process
Evidence codes: IBA biological aspect of ancestor

Genes annotated directly (1):
- cyld-1 (ubiquitinyl hydrolase 1): involved in, IBA

GO term: protein K63-linked deubiquitination
A protein deubiquitination process in which a K63-linked ubiquitin chain, i.e. a polymer of ubiquitin formed by linkages between lysine residues at position 63 of the ubiquitin monomers, is removed from a protein.
Identifier: GO:0070536
Parent terms: is a protein deubiquitination
